PD090651
Homo sapiens, Probes & Drugs

Targets (6):
- DRD1 (dopamine receptor D1): cellular pActivity 6.63
- DRD2 (dopamine receptor D2): cellular pActivity 7.39
- DRD3 (dopamine receptor D3): cellular pActivity 7.3
- DRD5 (dopamine receptor D5): cellular pActivity 6.82
- HRH1 (histamine receptor H1): cellular pActivity 6.69
- HRH3 (histamine receptor H3): cellular pActivity 8.92
